Disease: severe congenital neutropenia 2
Species: Mus musculus
Database: Alliance of Genome Resources disease annotations
Description: An autosomal dominant severe congenital neutropenia that has material basis in heterozygous mutation in the GFI1 gene on chromosome 1p22.1.
Identifier: DOID:0112131
Synonyms: SCN2; severe congenital neutropenia, autosomal dominant 2
Parent terms: is a autosomal dominant severe congenital neutropenia
Evidence codes: IEA electronic annotation

Associated genes (1):
- Gfi1 (growth factor independent 1 transcription repressor): implicated via orthology, IEA based on GFI1 (Hsa)
